GTEx eQTL 2025
Organism: Homo sapiens
Source: Harmonizome
Significance values for all gene-SNP pairs testing likelihood that SNP affects gene expression

chr8_86343583_T_C_b38: RMDN1
  SNP on Chromosome 8 (Genotype Tissue Expression, rs13262672)
chr2_21037729_G_A_b38: APOB
  SNP on Chromosome 2 (Genotype Tissue Expression, rs550619)
chr7_64704648_T_C_b38: ZNF107
  SNP on Chromosome 7 (Genotype Tissue Expression, rs2862794)
chr4_1124276_G_T_b38: UVSSA
  SNP on Chromosome 4 (Genotype Tissue Expression, rs145845764)
chr2_160070601_C_T_b38: PLA2R1
  SNP on Chromosome 2 (Genotype Tissue Expression, rs58354887)
chr6_42200804_T_C_b38: MRPS10
  SNP on Chromosome 6 (Genotype Tissue Expression, rs2180172)
chr4_17833384_G_A_b38: NCAPG
  SNP on Chromosome 4 (Genotype Tissue Expression, rs13104751)
chr6_32648025_C_T_b38: HLA-DQB2
  SNP on Chromosome 6 (Genotype Tissue Expression, rs17843587)
chr22_44529217_T_C_b38: RTL6
  SNP on Chromosome 22 (Genotype Tissue Expression, rs56019371)
chr19_984554_C_G_b38: WDR18
  SNP on Chromosome 19 (Genotype Tissue Expression, rs4806884)
chr6_35208770_C_T_b38: DEF6
  SNP on Chromosome 6 (Genotype Tissue Expression, rs914547)
chr19_289657_T_G_b38: PLPP2
  SNP on Chromosome 19 (Genotype Tissue Expression, rs28573771)
chr2_112425888_C_G_b38: RGPD8
  SNP on Chromosome 2 (Genotype Tissue Expression, rs13386802)
chr14_64984062_T_C_b38: RAB15
  SNP on Chromosome 14 (Genotype Tissue Expression, rs7161378)
chr17_45707983_T_C_b38: LRRC37A3
  SNP on Chromosome 17 (Genotype Tissue Expression, rs61667602)
chr7_73830849_G_A_b38: METTL27
  SNP on Chromosome 7 (Genotype Tissue Expression, rs4458741)
chr19_636375_A_G_b38: POLRMT
  SNP on Chromosome 19 (Genotype Tissue Expression, rs8112348)
chr1_45503364_G_C_b38: CCDC163
  SNP on Chromosome 1 (Genotype Tissue Expression, rs12145526)
chr7_1488051_C_T_b38: INTS1
  SNP on Chromosome 7 (Genotype Tissue Expression, rs10279407)
chr2_174857641_A_C_b38: CHN1
  SNP on Chromosome 2 (Genotype Tissue Expression, rs17270470)
chr15_76359917_C_G_b38: SCAPER
  SNP on Chromosome 15 (Genotype Tissue Expression, rs2280306)
chr11_3365182_T_C_b38: ZNF195
  SNP on Chromosome 11 (Genotype Tissue Expression, rs6578339)
chr2_134891493_T_C_b38: CCNT2
  SNP on Chromosome 2 (Genotype Tissue Expression, rs11891384)
chr18_4804442_T_TG_b38: DLGAP1
  SNP on Chromosome 18 (Genotype Tissue Expression, rs35316715)
chr1_63457142_C_T_b38: ITGB3BP
  SNP on Chromosome 1 (Genotype Tissue Expression, rs12747542)
chrX_47840358_TCCTC_T_b38: ZNF81
  SNP on Chromosome X (Genotype Tissue Expression, rs140376229)
chr7_99888542_C_T_b38: TRIM4
  SNP on Chromosome 7 (Genotype Tissue Expression, rs4727436)
chr16_68276409_T_C_b38: SLC7A6
  SNP on Chromosome 16 (Genotype Tissue Expression, rs4783552)
chr6_42201486_G_A_b38: MRPS10, GUCA1B
  SNP on Chromosome 6 (Genotype Tissue Expression, rs6925368)
chr4_15818693_C_G_b38: CD38
  SNP on Chromosome 4 (Genotype Tissue Expression, rs79375842)
